# FASTKD2-related infantile mitochondrial encephalomyopathy ORPHA:166105

Organism: Homo sapiens
Source: Enrichr library Orphanet Augmented 2021
Set type: genes associated with a disease
Resource: http://www.orphadata.org/

Genes (101):
G3BP1, INTS13, XPO4, RIOK2, NCBP1, ZC3H15, NOL10, TRMT61B, WARS2, WDR75, SMIM15, UTP15, ASNSD1, NOL11, RRN3, PSMC2, PTCD3, FASTKD2, TRUB1, NUDCD1, FASTKD1, TTC27, ALKBH8, TOMM70, ZW10,
DLAT, NOC3L, MRPL1, ORC5, MTERF3, PLRG1, DLD, YARS2, ASCC3, DDX1, PSMD1, RPF2, NUP54, SDAD1, TRMT11, EPRS1, PSMD14, SHLD2, GTF3C3, ATAD1, NUP35, EIF3M, SUCLA2, CCT8, LTV1,
POLR1F, PUM3, LRPPRC, MTREX, MRPL39, XRCC5, CEBPZ, DHX15, MRPL19, CDC23, SMARCAD1, TRMT10C, POLR1B, NAA15, EIF2A, RPE, TSN, NOP58, LRRC40, IARS1, FASTKD3, WDR43, FARSB, ETAA1, MMADHC,
MRPS30, HEATR1, OTUD6B, GLMN, TAF1B, GFM1, RINT1, EIF2S1, WDR36, IARS2, NAA35, MRPL50, PWP1, TFB2M, MRPS22, MAK16, ABCE1, MRPS35, DDX47, POLR2B, DCAF13, AIMP1, MRPL3, RARS1, MRPL32,
PEX3
